# NR6A1 (nuclear receptor subfamily 6 group A member 1)

Organism: Homo sapiens
Source: ChEA3 tissue library, all tissues
Content: genes co-expressed with the factor in samples of this tissue

Co-expressed genes (300):
TERF1, L1TD1, USP44, CRIPTO, ZFP42, POLR3G, SKIL, LSM12, SINHCAF, ZIC2, SNRPN, BCAT1, CRIPTO3, MSH2, PSMB5, RP11-240B13.2, HELLS, LDHB, DNMT3A, AK4, PHC1, NANOG, CNMD, PSAT1, ANP32E,
AASS, G3BP1, IDH1, VSIG10, CXADR, SLC7A3, EIF4E, BAG4, ZNF286A, SALL4, C18orf54, XRCC5, ZNF121, NPM1, UGP2, SET, TRIM59, DCP2, EIF2S3, ANKRD18CP, LIN28B, ABHD12B, DPPA4, TRIM71, B3GNT7,
PAICS, SLC16A1, VRTN, SLC39A10, NAA15, PSMD11, PAFAH1B2, CDC123, PSMA3, ENAH, SUMO1, TIMCC, H2AZ1, PTBP2, NANOGP8, DCAF13, PDHB, HSP90AB1, NAE1, PRDX3, DNAJA2, ILF2, PSMB6, ACAT2, SALL2,
NUDT15, CSE1L, TLK1, RAN, RP11-277E18.2, C13orf42, PARPBP, NASP, MFAP2, BEND3, SHISA2, KPNA2, NLGN4X, HSPD1, CD24, ZNF732, RPL39L, EEF1E1, TMEM41B, SSB, RBPMS2, MIS18A, LIN28A, PSMA2, CCNC,
PPAT, MAD2L1, ZNF587B, TMTC3, ADSL, GULP1, GMNN, PSMA4, THRAP3, HHLA1, PARD6B, JADE1, APELA, ADH5, VASH2, TMEM97, EIF4EP2, UBE2G1, GINS2, APEX1, DNMT3B, MGST1, LRAT, HAUS1, MORF4L1,
MRPL42, PSMD14, CBX5, HMGB3, FANCD2, ELOVL6, PAK1IP1, PRPF40A, SEPHS1, GINS1, HLA-DPB2, SRP9, SKA3, AGO1, BNIP3P17, CHEK2, MCM3, AC022182.2, EXOSC8, OSTC, TOMM5, IGF2BP1, PIMREG, PRDM14, FZD7,
BIRC5, SEMA3A, CDC6, MAK16, TET1, VRK1, CNOT9, SKIDA1, MTA3, SEMA6A, PSIP1, CCT8, RFC3, BARD1, ARID3B, CYP2S1, TMEM177, CCNG1, FKBP3, RRP15, BLM, RFC4, TGIF2, SNRPA1, MAD2L2,
ZIC5, TMEM33, TMEM167A, ORC3, SRSF10, RP11-478C6.5, SSBP1, NUP107, ZNF93, SNRPD1, RASL11B, TMX1, NUP43, GLMN, DEPDC1B, TSR1, GGCT, CCNB1, MRPL39, SUMO2, CTC-359D24.3, HNRNPA1, ABRACL, PSMB1, ZNF814,
PHACTR2, RTRAF, BCCIP, HMGB1, ZNF281, CA14, DDIAS, RAP2C, CCDC138, GTF2E1, PRICKLE1, ZSCAN10, MAPK1IP1L, BUB3, C6orf62, PSAT1P1, TRIML2, ADAMTS19, CSNK2A2, LYPLA1, PRDX1, WDHD1, CPSF3, KIF20B, NUTF2,
MRPS9, TSPAN6, MEST, IGF2BP3, SNRNP40, CENPU, PRTG, CCNB2, KCTD14, EXOSC7, MTND1P19, RPP30, FAM117B, NUP54, WNK3, SFRP1, LARP7, UBE2N, ZWILCH, TCF7L1, ANOS1, DHX33, DCUN1D4, RP11-307P22.1, KNOP1,
CKS1B, DCUN1D1, TAF9, MDH1, CHEK1, ATIC, HNRNPH1, STK26, RBBP4, YTHDF2, SAAL1, SRSF7, C11orf58, TEX10, C17orf75, SAR1A, HESX1, RAD54B, ZNF738, UBE2V2, CENPK, FANCL, GLB1L3, TTK, CLN8,
SRSF3, EFNA5, RPL15, WDR43, MTF2, CCT6A, G2E3, TCF7L2, BZW1, HDAC2, TCEAL8, CDC25C, RAD51AP1, LOC102724560, QSER1, SUPT16H, BUB1B, MDK, GAN, ZNF649, LRRN1, MYH10, JARID2, EPHA1, CHP1
